Gene set: Smallpox
Species: Homo sapiens
Database: Harmonizome dataset DISEASES Text-mining Gene-Disease Association Evidence Scores 2025
Description: A viral infectious disease that results_in infection located_in skin, has_material_basis_in Variola virus, which is transmitted_by droplets from oral, nasal or pharyngeal mucosa, transmitted_by contact with the body fluids, or transmitted_by fomites. The infection results_in_formation_of lesions, first on the face, hands and forearms and later on the trunk. (Human Disease Ontology, DOID_8736)
Set type: disease
Association: gene-disease associations from automated text-mining of biomedical literature
Measurement: association by text-mining

Genes (473):
CD8A CD4 IFNG CYB5R3 ACKR5 IL2 CCR5 TNF IFNA1 ERVW-1 CSF2 ITIH4 IL4 ACE2 TLR7 TLR9 TLR3 TK2 IL1B EIF2AK2 IL10 IL6 IFNB1 IRF3 TLR4
CD80 ERVFRD-1 ERV3-1 IL15 IL18 PRF1 CD40LG CD46 CCR7 TLR2 IFNAR1 CD40 HLA-A IL5 IFIH1 CD86 IL1A CD27 CXCL10 CCL4 TLR8 PRB4 IL17A MYD88 CGAS
ITGAX IRF7 ALB CCL5 SELL IL13 GZMB IL7 CD69 ENPEP CD28 LY75 FURIN LY75-CD302 CCL2 C4B SH2D3A CCL3 FCGR3A HLA-B CD19 STAT1 LAMP1 CHRM1 FCGR3B
CTLA4 RNASEL TLR5 TMPRSS2 C4A PTPRC ACKR1 CD58 CXCL8 CD209 CCL26 IRF1 C3 CXCR5 ITGAE ITGAM TBX21 CXCR3 TBK1 OAS2 OR10G6 OAS1 GLB1 KLRG1 MAVS
GOLPH3 CD38 ICAM1 PXDNL PXDN FCGR2B SH2D3C TGFB1 CD276 CD55 FOXP3 FCGR2A SLC5A5 IL7R DHX58 TRIM5 CD274 CRP IFNAR2 PRSS57 IFNA2 CD207 CASP1 ISG15 DTYMK
RRAD STAT2 CXCL9 MUC1 CLEC7A BCL2 GYPC CXCR4 CD44 HLA-DRB1 TLR1 NFKB1 ERCC6 TPBG TNFRSF9 NOD2 IRAK2 HLA-C MX1 TNFRSF1A KLRK1 IFI16 RAG1 CSF3 TNFSF9
C8A CTAG1B TNFRSF4 PLIN3 IRF9 SLAMF1 MYOM2 ADSS2 HLA-DPB1 ICOS OAS3 TP53 GP2 IL22 BDKRB2 BCR PVR CLEC9A MAGEA3 IL1R1 IFIT1 CD1D DUSP1 AOC3 CAMP
INS IL18R1 FLT3LG ACE GUSB IFNA17 CR2 H2BC21 PMEL TMBIM4 EOMES IFNGR1 CD1C CD70 FAS APOBEC3G ZC3HAV1 IFITM3 GTPBP1 EGFR FASLG ERBB2 PRDM1 AKT1 TYR
PF4 TNFSF4 TMSB10 AIM2 VIL1 ACKR2 LAG3 CEACAM5 GPT TANK SAMD9 CASP8 TLR6 FLG HLA-DQA1 HLA-DQB1 CCRL2 NLRP3 ATAD1 TBL1X TRAF6 ITGA4 IFNL1 CCR6 PPP1CA
FLG2 EGF IFNA4 BST2 CCL11 JUN DDX53 TNXB PRODH EIF2S1 BCL6 IL9 PDCD1 TNFSF13B CASP3 CXCR6 IL2RB STING1 TLR10 MYBPH TBKBP1 STAT3 DEFB103A TNFRSF17 ANK3
PFN3 VGF NECTIN1 DPP4 KLRD1 UNG PLXNC1 XCR1 IL2RA GZMA IKBKE ACTB MYH14 PF4V1 MTOR MBL2 KLRC1 IL18BP VPS54 TSLP HAVCR2 VPS52 RXRA GPN2 NLRP1
GAPDH XRN1 NFKBIA IDO1 IFNK IL33 EMB PRKDC ANK1 CD83 IKBKB TFRC MX2 CLEC4E ANK2 EIF2AK4 IFNA7 IFNA5 IFNA13 LOC102723407 FCGRT MBP MAPRE3 CXCL11 PSEN2
CTSL PIGR CCL19 ARHGEF6 IL3 DHX36 CD47 NCR1 IFNA21 IFNA8 SDC1 LTA ITGAL PFN4 MAGEA1 IFNA16 IFNA14 MPPE1 IFIT2 IFNA6 FCGR1A IL3RA CTSS CLEC4M CCR2
IL24 CXCL1 IFNA10 SRC NELFCD STAT4 CALR DEFB4A NCAM1 DEFB135 HLA-E CXADR IL15RA IFNE ICAM3 HLA-DQA2 SYK HLA-DPA1 LTF PLG CR1 MTHFR OR13J1 PIK3CD IL10RB
TYK2 PFN1 CDR2 THBD CCR9 CTSB IL12RB2 SLC22A6 ALG11 PTGS2 CXCL13 PDCD1LG2 CCL20 PIK3CG XCL1 PLAT TIRAP GPR158 CFP SEMA6A CD59 CUL1 PIK3CA SIGLEC1 LMLN
TIGIT PIK3CB TNFRSF14 CEP70 TNFSF10 ZNF683 GATA3 CX3CR1 BDKRB1 CCL21 HSPA4 CD68 ZBP1 CTRL IL1RN IL4R CYP2C8 CLMP TWF2 MOG FCRL4 HSPD1 DHX9 CCL7 ZNF613
IFIT3 GNLY RAG2 IRAK4 ADCY10 KLRC3 BTN1A1 APOB DDX3X B2M LOC102723996 ADAR B3GAT1 CKM CCL22 IFI44L NECTIN4 DUSP5 BCL2L1 THBS1 CD81 PSCA IRAK1 EPYC FCN2
SELP WASL CXCL12 PPIG CLEC4A KLK3 FOLH1 SPN SKP1 BCL2L11 IFNGR2 IL21 RIPK3 IL12RB1 CCL27 NCK1 MUC5B TNFRSF1B STAT6 BSG VCP IFNL3 CD1B SIRPA LZTFL1
AAK1 UPRT TRAF3 COG8 S1PR1 BAX RBMS1 SH3BP4 SOCS1 DEFB127 EIF4E SH2D1A H2AC21 TNNI3 LY96 MSLN DDX41 ZNF787 BIRC5 AGBL3 FAM111A CYP3A4 FN1
